# sulfur compound biosynthetic process

Organism: Macaca mulatta
Source: Gene Ontology annotations
Aspect: biological process
Evidence codes: IEA electronic annotation

The chemical reactions and pathways resulting in the formation of compounds that contain sulfur, such as the amino acids methionine and cysteine or the tripeptide glutathione.

Genes annotated directly (1):
- CBS (cystathionine beta-synthase): involved in, IEA

Further genes annotated to more specific terms (69):
- ACACA (acetyl-CoA carboxylase alpha)
- ACACB (acetyl-CoA carboxylase beta)
- ACLY (ATP citrate lyase)
- ACOT7 (acyl-CoA thioesterase 7)
- ACSL1 (acyl-CoA synthetase long chain family member 1)
- ACSL3 (acyl-CoA synthetase long chain family member 3)
- ACSL4 (acyl-CoA synthetase long chain family member 4)
- ACSL5 (acyl-CoA synthetase long chain family member 5)
- ACSL6 (acyl-CoA synthetase long chain family member 6)
- ACSS1 (acyl-CoA synthetase short chain family member 1)
- ACSS2 (acyl-CoA synthetase short chain family member 2)
- ADO (2-aminoethanethiol dioxygenase)
- BHMT2 (betaine--homocysteine S-methyltransferase 2)
- CDO1 (cysteine dioxygenase type 1)
- COASY (Coenzyme A synthase)
- CSAD (cysteine sulfinic acid decarboxylase)
- CTH (cystathionine gamma-lyase)
- DCAKD (dephospho-CoA kinase domain containing)
- DIP2A (disco interacting protein 2 homolog A)
- DLAT (dihydrolipoamide S-acetyltransferase)
- DLD (dihydrolipoamide dehydrogenase)
- DLST (dihydrolipoamide S-succinyltransferase)
- ELOVL1 (ELOVL fatty acid elongase 1)
- ELOVL3 (ELOVL fatty acid elongase 3)
- ELOVL4 (ELOVL fatty acid elongase 4)
- ELOVL5 (ELOVL fatty acid elongase 5)
- ELOVL6 (ELOVL fatty acid elongase 6)
- ELOVL7 (ELOVL fatty acid elongase 7)
- F7CRT4
- FMO1 (flavin containing dimethylaniline monoxygenase 1)
- FMO3 (flavin containing dimethylaniline monoxygenase 3)
- GCDH (glutaryl-CoA dehydrogenase)
- GCLC (glutamate-cysteine ligase catalytic subunit)
- GCLM (glutamate-cysteine ligase modifier subunit)
- GSS (glutathione synthetase)
- GSTP1 (glutathione S-transferase pi 1)
- HAGH (hydroxyacylglutathione hydrolase)
- LOC720345 (glutathione hydrolase 5 proenzyme)
- MAT1A (methionine adenosyltransferase 1A)
- MAT2A (methionine adenosyltransferase 2A)
- MAT2B (methionine adenosyltransferase 2B)
- MED8 (mediator complex subunit 8)
- MGST2 (microsomal glutathione S-transferase 2)
- MMUT (methylmalonyl-CoA mutase)
- MPST (mercaptopyruvate sulfurtransferase)
- MTHFR (methylenetetrahydrofolate reductase)
- MTR (5-methyltetrahydrofolate-homocysteine methyltransferase)
- MTRR (5-methyltetrahydrofolate-homocysteine methyltransferase reductase)
- NIT2 (nitrilase family member 2)
- OGDH (oxoglutarate dehydrogenase)
- PANK1 (pantothenate kinase 1)
- PANK2 (pantothenate kinase 2)
- PANK3 (pantothenate kinase 3)
- PANK4 (pantothenate kinase 4 (inactive))
- PAPSS1 (3'-phosphoadenosine 5'-phosphosulfate synthase 1)
- PAPSS2 (3'-phosphoadenosine 5'-phosphosulfate synthase 2)
- PCCA (propionyl-CoA carboxylase subunit alpha)
- PDHA1 (pyruvate dehydrogenase E1 subunit alpha 1)
- PDHA2 (pyruvate dehydrogenase E1 subunit alpha 2)
- PDHB (pyruvate dehydrogenase E1 subunit beta)
- PDHX (pyruvate dehydrogenase complex component X)
- PPCS (phosphopantothenoylcysteine synthetase)
- SLC19A2 (solute carrier family 19 member 2)
- SLC19A3 (solute carrier family 19 member 3)
- SLC1A1 (solute carrier family 1 member 1)
- SLC1A2 (solute carrier family 1 member 2)
- SLC25A19 (solute carrier family 25 member 19)
- THTPA (thiamine triphosphatase)
- TPK1 (thiamin pyrophosphokinase 1)

Identifier: GO:0044272
Synonyms: sulfur compound anabolism; sulfur compound biosynthesis; sulfur compound formation; sulfur compound synthesis
Parent terms: is a sulfur compound metabolic process; is a biosynthetic process
Child terms with annotated genes: sulfur amino acid biosynthetic process (7); S-adenosylmethionine biosynthetic process (3); glutathione biosynthetic process (7); coenzyme A biosynthetic process (8); thiamine-containing compound biosynthetic process (5); alkanesulfonate biosynthetic process (5); 3'-phosphoadenosine 5'-phosphosulfate biosynthetic process (2); hydrogen sulfide biosynthetic process (3); acyl-CoA biosynthetic process (31); glutathione derivative biosynthetic process (1); leukotriene D4 biosynthetic process (1)
